Organism: Homo sapiens
Source: DisGeNET, all sources
Class: Neoplastic Process

Score below 0.1, mostly text-mined (41):
ERBB3, FOXM1, MCL1, XPO1, JAG1, AKT1, CBS, CHGB, CREBBP, CSF2, EIF4E, EPHB2, ERCC1, ERCC4, ESR1, FASN, FOXO1, FOLR1, GTF2B, HIF1A, HSP90AA1, IL11, JAK2, MYC, PDCD1,
PFKFB3, MAPK1, OPN1LW, SEMG1, SRC, STAT3, TBCE, TGFB1, TIE1, GDF15, EGLN1, FBXW7, PAG1, PCBP4, MUC16, MIR483

Disease: Platinum-Resistant Ovarian Carcinoma
UMLS: C4688007
